# pest

Organism: Homo sapiens
Source: Harmonizome dataset GeneRIF Biological Term Annotations
Set type: biological term
Association: gene-biological term associations from literature-supported statements describing functions of genes
Measurement: association by literature curation

Genes (16):
ABCA1, CUL3, DLC1, HAX1, HIPK2, HSF2, KDR, LYL1, NANOG, NOTCH1, NPDC1, NR3C1, PTPN12, PTPN6, PTPRC, TH
